fatty acid omega-1 hydroxylase activity
Rattus norvegicus, Gene Ontology annotations

Catalysis of the reaction: an (omega-1)-ethyl fatty acid + O2 + reduced [NADPH--hemoprotein reductase] = an (omega-1)-hydroxy fatty acid + H+ + H2O + oxidized [NADPH--hemoprotein reductase].

Identifier: GO:0120502
Parent terms: is a oxidoreductase activity, acting on paired donors, with incorporation or reduction of molecular oxygen, reduced flavin or flavoprotein as one donor, and incorporation of one atom of oxygen
Child terms with annotated genes: long-chain fatty acid omega-1 hydroxylase activity (7); medium-chain fatty acid omega-1 hydroxylase activity (1)
Aspect: molecular function
Evidence codes: IEA electronic annotation

Genes annotated directly: enables, IEA (10):
- Cyp4a3 (cytochrome P450, family 4, subfamily a, polypeptide 3)
- Cyp2u1 (cytochrome P450, family 2, subfamily u, polypeptide 1)
- Cyp4a1 (cytochrome P450, family 4, subfamily a, polypeptide 1)
- Cyp4a2 (cytochrome P450, family 4, subfamily a, polypeptide 2)
- Cyp1a1 (cytochrome P450, family 1, subfamily a, polypeptide 1)
- Cyp4a2l1 (cytochrome P450, family 4, subfamily a, polypeptide 2 like 1)
- Cyp4a8 (cytochrome P450, family 4, subfamily a, polypeptide 8)
- Cyp2e1 (cytochrome P450, family 2, subfamily e, polypeptide 1)
- Cyp4b1 (cytochrome P450, family 4, subfamily b, polypeptide 1)
- Cyp1a2 (cytochrome P450, family 1, subfamily a, polypeptide 2)

Further genes annotated to more specific terms (4):
- Cyp2c6 (cytochrome P450, family 2, subfamily C, polypeptide 6)
- Cyp2c6v1l1 (cytochrome P450, family 2, subfamily C, polypeptide 6, variant 1 like 1)
- Cyp4f18 (cytochrome P450, family 4, subfamily f, polypeptide 18)
- LOC134485234 (cytochrome P450 2C6-like)
